# progressive myoclonus epilepsy 1B

Organism: Homo sapiens
Source: DISEASES (Jensen lab), knowledge channel; confidence from 1 to 5

An Unverricht-Lundborg syndrome that has material basis in homozygous or compound heterozygous mutation in the PRICKLE1 gene on chromosome 12q12.

Genes annotated directly (1):
- PRICKLE1 (prickle planar cell polarity protein 1): confidence 5, MedlinePlus

Identifier: DOID:0111448
Synonyms: Epilepsy, progressive myoclonic 1B; EPM1B; Pme with Ataxia; PRICKLE1-RELATED CONDITION; PRICKLE1-related progressive myoclonic epilepsy with ataxia; PRICKLE1-related progressive myoclonus epilepsy with ataxia
Parent terms: is a autosomal recessive disease; is a Unverricht-Lundborg syndrome; is a Ataxia
